# Vitreous_humor

Organism: Homo sapiens
Source: Enrichr library Jensen TISSUES
Set type: genes or proteins expressed in a tissue or cell type
Resource: http://tissues.jensenlab.org/

Genes (15):
- OPTC (opticin)
- STEAP2 (STEAP2 metalloreductase)
- HSA-MIR-541-3P
- VEGFA (vascular endothelial growth factor A)
- HSA-MIR-374A-3P
- TGFB2 (transforming growth factor beta 2)
- CCL2 (C-C motif chemokine ligand 2)
- TTR (transthyretin)
- H3-5 (H3.5 histone)
- CRYAA (crystallin alpha A)
- POU4F1 (POU class 4 homeobox 1)
- IL6 (interleukin 6)
- ALB (albumin)
- ZNF670 (zinc finger protein 670)
- CRYGS (crystallin gamma S)
